# CHRAC (GO:0008623)

Organism: Mus musculus
Source: miEAA, GO Annotations indirect mature

microRNAs (1):
- mmu-miR-99a-5p
